Organism: Saccharomyces cerevisiae S288C
Source: Alliance of Genome Resources disease annotations
Evidence codes: IEA electronic annotation

Associated genes (5):
- GDH1 (glutamate dehydrogenase (NADP(+)) GDH1): marker via orthology, IEA based on Glud1 (Rno)
- GDH3 (glutamate dehydrogenase (NADP(+)) GDH3): marker via orthology, IEA based on Glud1 (Rno)
- HMX1 (Hmx1p): marker via orthology, IEA based on Hmox1 (Rno)
- STE6 (ATP-binding cassette a-factor transporter STE6): marker via orthology, IEA based on Abcb1b (Rno)
- ZWF1 (glucose-6-phosphate dehydrogenase): marker via orthology, IEA based on G6pd (Rno)

Further genes annotated to more specific terms (4):
NHP10, MEF1, ABF2, SYM1

Disease: hepatic encephalopathy
A brain disease that is characterized by loss of brain function, the occurrence of confusion, altered level of consciousness, and coma that results when the liver is unable to remove toxins from the blood.
Identifier: DOID:13413
Synonyms: Fulminant Hepatic Failure with Cerebral Edema; Hepatic Stupor; Hepatocerebral Encephalopathy; Portal Systemic Encephalopathy; portosystemic encephalopathy
Parent terms: is a syndrome; is a Metabolic Brain Diseases; is a Liver Failure; is a brain disease
Child terms with annotated genes: mitochondrial DNA depletion syndrome 3 (1); mitochondrial DNA depletion syndrome 15 (2); combined oxidative phosphorylation deficiency 1 (1)
